Compound: vulolisib
Species: Homo sapiens
Database: Probes & Drugs

Targets (4):
- PIK3CA (phosphatidylinositol-4,5-bisphosphate 3-kinase catalytic subunit alpha): inhibitor; biochemical pActivity 9.7
- PIK3CB (phosphatidylinositol-4,5-bisphosphate 3-kinase catalytic subunit beta): inhibitor; biochemical pActivity 6.77
- PIK3CD (phosphatidylinositol-4,5-bisphosphate 3-kinase catalytic subunit delta): inhibitor; biochemical pActivity 7.31
- PIK3CG (phosphatidylinositol-4,5-bisphosphate 3-kinase catalytic subunit gamma): inhibitor; biochemical pActivity 7.05
